# GMEB1 (glucocorticoid modulatory element binding protein 1) (part 1 of 2)

Organism: Homo sapiens
Source: GTRD 20.06
Method: at least one ChIP-seq meta-cluster of the factor in the promoter, -1000 to +100 bp from the transcription start site

Bound genes (4897):
AAK1, AAMP, AANAT, AAR2, AARS2, AARSD1, AASDH, AASDHPPT, ABCA11P, ABCA17P, ABCA3, ABCA5, ABCB10, ABCB6, ABCB8, ABCC5, ABCE1, ABCF2, ABHD11, ABHD14A, ABHD14A-ACY1, ABHD17B, ABITRAM, ABLIM2, AC000035.1,
AC002310.4, AC002470.1, AC003101.2, AC004156.1, AC004771.3, AC004803.1, AC004908.2, AC005332.1, AC005342.1, AC005523.1, AC005696.1, AC005828.3, AC005828.4, AC006116.9, AC006238.1, AC006299.1, AC007029.1, AC007881.3, AC008403.3, AC008406.3, AC008572.1, AC008686.1, AC008760.2, AC008897.2, AC009118.2,
AC009163.7, AC009309.1, AC009961.1, AC010327.5, AC010333.3, AC010336.1, AC010504.1, AC010654.1, AC011445.2, AC011468.5, AC011481.1, AC011498.1, AC012313.7, AC012313.9, AC012615.1, AC015795.1, AC015802.4, AC016027.1, AC016738.1, AC016773.1, AC017083.1, AC019131.1, AC021549.1, AC023509.3, AC025162.2,
AC025262.1, AC025442.1, AC026202.2, AC027031.2, AC027307.1, AC027644.3, AC034102.3, AC068205.2, AC068473.5, AC068831.6, AC073842.2, AC073957.1, AC074032.1, AC078846.1, AC079305.3, AC079447.1, AC079801.1, AC080013.5, AC083843.2, AC083880.1, AC087239.1, AC087623.2, AC090360.1, AC090607.5, AC090844.2,
AC092944.1, AC098934.4, AC100778.3, AC103952.1, AC110769.2, AC114271.1, AC114956.3, AC120024.1, AC125494.1, AC130343.2, AC133550.3, AC134043.2, AC135048.2, AC135048.3, AC135050.5, AC137630.3, AC138466.1, AC140725.1, AC142472.1, AC145285.3, AC145285.6, AC245052.1, AC245140.2, ACACA, ACAD10,
ACAD8, ACAD9, ACADVL, ACAP3, ACBD5, ACCS, ACD, ACOT8, ACOX1, ACP1, ACP2, ACP6, ACTL6A, ACTN4, ACTR2, ACTR3, ACTR5, ACTR8, ACVR1C, ACYP1, ADAMTSL5, ADAT2, ADAT3, ADGRE2, ADGRE3,
ADGRV1, ADIPOR2, ADK, ADNP, ADO, ADSS1, ADSS2, AEBP2, AF111167.1, AF287957.1, AFF1, AFF4, AFF4-DT, AFG1L, AFG3L2, AGA, AGBL3, AGFG2, AGGF1, AGTPBP1, AHCY, AHCYL1, AHCYL2, AHI1, AHRR,
AHSA1, AIMP2, AIRIM, AJUBA, AK2, AK6, AKAP10, AKAP9, AKIRIN2, AKT1S1, AKT2, AKTIP, AL008635.1, AL008636.1, AL022313.2, AL023806.1, AL023881.1, AL031123.2, AL033528.2, AL034428.1, AL049597.2, AL049780.2, AL096814.1, AL109811.4, AL121944.1,
AL137856.1, AL138733.2, AL138831.1, AL138966.2, AL160291.1, AL161669.3, AL161756.1, AL161937.1, AL353708.3, AL354707.1, AL356310.1, AL357078.1, AL358472.4, AL358790.1, AL359636.1, AL359711.2, AL359878.1, AL392046.1, AL449266.1, AL451042.1, AL499627.2, AL513320.1, AL590787.1, AL596087.3, AL627171.1,
AL732314.6, ALDH16A1, ALDH1A2, ALG10, ALG14, ALG2, ALG5, ALG6, ALG8, ALKBH2, ALKBH3, ALKBH5, ALKBH7, ALX4, AMACR, AMIGO2, AMMECR1, AMN1, AMN1-AS1, AMZ2, ANAPC10, ANAPC15, ANAPC16, ANAPC2, ANAPC5,
ANAPC7, ANGEL1, ANGPTL4, ANKHD1, ANKHD1-DT, ANKHD1-EIF4EBP3, ANKLE2, ANKRA2, ANKRD11, ANKRD13A, ANKRD13C, ANKRD16, ANKRD23, ANKRD24, ANKRD28, ANKRD37, ANKRD39, ANKRD42, ANKRD42-DT, ANKRD54, ANKRD55-AS1, ANKRD9, ANKS1A, ANKZF1, ANP32B,
ANP32E, ANPEP, ANTXR1, ANXA4, ANXA6, AOAH, AOPEP, AP000347.2, AP001062.2, AP001267.1, AP001267.4, AP001363.2, AP001412.1, AP003068.1, AP005329.3, AP1G1, AP2A2, AP2B1, AP2M1, AP2S1, AP3B2, AP3M1, AP3S1, AP4M1, AP4S1,
AP5S1, AP5Z1, APAF1, APBA2, APBA3, APBB3, APEH, APEX2, API5, APPBP2, APRT, AQR, ARAP1, ARB2A, AREL1, ARF3, ARFGAP1, ARFIP2, ARHGAP1, ARHGAP31-AS1, ARHGAP5, ARHGAP6, ARHGDIA, ARHGEF1, ARHGEF12,
ARHGEF17, ARHGEF19, ARHGEF37, ARHGEF7, ARHGEF9, ARID1A, ARID1B, ARID2, ARID4A, ARIH1, ARK2N, ARL1, ARL13B, ARL14EP, ARL16, ARL4A, ARL5B, ARL6, ARL6IP6, ARL8B, ARMC1, ARMC5, ARMH4, ARPC2, ARPC3,
ARPC4, ARPC4-TTLL3, ARPC5, ARPC5L, ARPP19, ARRB2, ARRDC1, ARRDC2, ARRDC3, ARRDC4, ARV1, ASB13, ASB16-AS1, ASCC1, ASCC2, ASCC3, ASF1A, ASIC4, ASL, ASPSCR1, ASXL1, ATAD2, ATAD3A, ATAD5, ATF1,
ATF4, ATF7, ATF7-NPFF, ATF7IP, ATG12, ATG13, ATG16L1, ATG3, ATG4A, ATG4B, ATG4C, ATG7, ATG9A, ATL1, ATL2, ATL3, ATN1, ATP10B, ATP11B, ATP13A2, ATP2C1, ATP5F1B, ATP5F1D, ATP5IF1, ATP5MC1,
ATP5MF, ATP5MF-PTCD1, ATP5MG, ATP5PF, ATP5PO, ATP6AP1, ATP6AP1-DT, ATP6AP2, ATP6V0A1, ATP6V0A2, ATP6V0B, ATP6V0D1, ATP6V0D1-DT, ATP6V0E1, ATP6V1B2, ATP6V1D, ATP6V1F, ATP6V1G2, ATP6V1G2-DDX39B, ATP8A1, ATP9B, ATPAF2, ATPSCKMT, ATR, ATRAID,
ATRN, ATXN10, ATXN2L, AURKA, AURKAIP1, AURKB, AXL, B3GALNT2, B3GALT6, B3GAT3, BABAM1, BABAM2, BACC1, BAG6, BAHCC1, BAIAP3, BANF1, BANP, BAP1, BATF3, BAX, BAZ1B, BBS2, BBS5, BBS9,
BCAN-AS2, BCAS2, BCKDK, BCL2L1, BCL2L11, BCL2L12, BCL2L13, BCL2L14, BCL7B, BCL7C, BCLAF1, BDP1, BECN1, BET1L, BFSP1, BIRC2, BIRC5, BIRC6, BKGD, BLM, BLOC1S4, BLTP1, BLTP2, BLZF1, BMI1,
BMP2K, BMP2K-DT, BMS1P4, BMS1P4-AGAP5, BOD1, BOD1L1, BOLA1, BORA, BORCS5, BORCS7, BORCS8, BPGM, BRAF, BRAP, BRCA1, BRCA2, BRD3OS, BRD7, BRF1, BRF2, BRME1, BROX, BRPF1, BRWD1, BSCL2,
BSDC1, BSG, BTAF1, BTBD7, BTBD9, BTF3, BTRC, BUB1B, BUB3, BUD13, BUD13-DT, BUD23, BX072579.2, BX323046.1, BYSL, C10orf143, C10orf53, C11orf58, C11orf71, C11orf96, C12orf43, C12orf76, C14orf39, C15orf62, C16orf46,
C17orf58, C17orf75, C18orf32, C19orf38, C19orf44, C19orf48P, C19orf53, C1GALT1C1, C1orf105, C1orf159, C1orf174, C1orf35, C1orf53, C1orf74, C22orf23, C22orf46P, C2CD2L, C2CD3, C2CD5, C2orf15, C2orf42, C2orf69, C3orf38, C3orf80, C3orf85,
C3orf86P, C4orf33, C5orf15, C5orf24, C6orf52, C6orf62, C7orf25, C8orf33, C8orf44, C9orf163, C9orf40, C9orf43, C9orf72, C9orf85, CA13, CA5BP1, CAAP1, CAB39, CAB39L, CACNA1A, CACYBP, CAD, CADM4, CALCOCO1, CALM2,
CALR, CALR3, CAMK2G, CAMKK1, CAMKMT, CAMLG, CAMTA1, CAMTA2, CAND1, CANX, CAPG, CAPN1, CAPN1-AS1, CAPN10, CAPN15, CAPNS1, CAPZA1, CAPZA2, CARD8, CARF, CARNMT1, CARS2, CASC3, CASP3, CASP8AP2,
CASP9, CATSPERD, CBFA2T2, CBFB, CBR4, CBX7, CC2D1A, CCAR1, CCAR2, CCDC106, CCDC107, CCDC124, CCDC126, CCDC138, CCDC146, CCDC148, CCDC150, CCDC157, CCDC163, CCDC169, CCDC169-SOHLH2, CCDC171, CCDC174, CCDC18, CCDC191,
CCDC22, CCDC24, CCDC25, CCDC47, CCDC51, CCDC57, CCDC59, CCDC66, CCDC7, CCDC71, CCDC77, CCDC86, CCDC88A, CCDC90B, CCDC97, CCM2, CCN1, CCNC, CCND3, CCNE1, CCNH, CCNI, CCNK, CCNL1, CCNL2,
CCNT2, CCP110, CCPG1, CCT3, CCT5, CCT6A, CCT6B, CCT6P1, CCT7, CCT8, CCZ1B, CD164, CD2AP, CD55, CD72, CDC20, CDC26, CDC37, CDC37L1, CDC37L1-DT, CDC42, CDC42SE1, CDC45, CDC6, CDC73,
CDCA3, CDCA4, CDCA5, CDCA8, CDH13-AS2, CDHR2, CDIP1, CDK11A, CDK13, CDK17, CDK19, CDK20, CDK5, CDK5RAP1, CDK5RAP2, CDK5RAP3, CDK8, CDKL3, CDKN2AIP, CDKN2C, CDKN2D, CDNF, CDS2, CELF1, CELF4,
CENPH, CENPI, CENPL, CENPM, CENPO, CENPP, CENPQ, CENPT, CENPU, CENPW, CEP120, CEP131, CEP162, CEP290, CEP43, CEP44, CEP55, CEP57L1, CEP72, CEP76, CEP78, CEP83, CEP83-DT, CEP85, CEP95,
CEROX1, CERS6, CERT1, CES2, CFAP119, CFAP20, CFAP20DC, CFAP210, CFAP298, CFAP298-TCP10L, CFAP299, CFAP410, CFAP61, CFAP73, CFAP96, CFAP99, CFDP1, CFL1, CGB2, CGGBP1, CHAC2, CHAMP1, CHCHD1, CHCHD2, CHCHD3,
CHCHD6, CHCT1, CHD1, CHD2, CHD8, CHD9NB, CHEK1, CHEK2, CHFR, CHGB, CHIC1, CHID1, CHLSN, CHMP1B, CHMP2A, CHMP2B, CHMP4B, CHMP7, CHP1, CHPF, CHRAC1, CHST10, CHST2, CHSY1, CHTF18,
CHTOP, CIAO2A, CIAO2B, CIAPIN1, CIC, CIDECP1, CISD2, CITED2, CKAP2, CKAP2-DT, CKAP2L, CKAP5, CKB, CKMT2-AS1, CKS1B, CLASP2, CLBA1, CLCC1, CLCN3, CLCN6, CLCN7, CLDN12, CLEC16A, CLINT1, CLK2,
CLN3, CLNS1A, CLP1, CLPB, CLPTM1, CLPX, CLTCL1, CLUH, CMBL, CMTR2, CNBD2, CNGA4, CNOT1, CNOT10, CNOT2, CNOT4, CNOT6L, CNOT7, CNOT8, CNOT9, CNPY2, CNTD1, COA1, COA3, COA7,
COG3, COG5, COG7, COL15A1, COL4A5, COL4A6, COLGALT1, COMMD10, COMMD2, COMMD4, COMMD9, COP1, COPA, COPB2, COPB2-DT, COPE, COPS2, COPS4, COPS7A, COPS7B, COPS8, COPS8-DT, COPZ1, COQ4, COQ5,
COQ6, COQ7, COQ7-DT, COQ9, CORO1A, CORO1C, CORO7, COTL1, COX10, COX10-DT, COX14, COX15, COX16, COX19, COX20, COX6A1, COX7A2, COX7A2L, COX8A, COXFA4, COXFA4L2, CPAMD8, CPAP, CPB2-AS1, CPEB3,
CPEB4, CPNE1, CPOX, CPSF2, CPSF7, CRAMP1, CRCP, CREB3, CREBBP, CREBL2, CREBRF, CREM, CRLF3, CRLS1, CRNKL1, CRPPA-AS1, CRTC1, CRTC3-AS1, CRYBB2P1, CRYBG2, CS, CSAG1, CSAG4, CSDE1, CSNK1A1,
CSNK1D, CSNK2A1, CSNK2B, CSRNP2, CSTF1, CSTF2T, CSTF3, CSTF3-DT, CTCF, CTDP1, CTDP1-DT, CTDSP1, CTF1, CTNNA1, CTNNB1, CTR9, CTSH, CTTN, CTU1, CTU2, CUEDC2, CUL4A, CUL9, CUTA, CUX1,
CWC15, CWC22, CWC25, CXCL3, CXXC1, CYB561A3, CYB561D2, CYB5A, CYB5B, CYB5D2, CYB5R4, CYB5R5, CYC1, CYCS, CYLD, CYP4F2, CYP4V2, CYP51A1, CYP51A1-AS1, CYTH2, DAGLB, DALRD3, DANCR, DARS1-AS1, DAXX,
DAZAP1, DAZAP2, DBF4, DBNDD2, DBP, DCAF1, DCAF13, DCAF15, DCAF7, DCAKD, DCBLD1, DCDC1, DCHS2, DCP1A, DCP1B, DCPH1, DCTN4, DCTN5, DCUN1D3, DCUN1D5, DDIT4, DDOST, DDX1, DDX17, DDX18,
DDX19A, DDX19A-DT, DDX21, DDX23, DDX25, DDX39B, DDX39B-AS1, DDX3X, DDX41, DDX42, DDX46, DDX47, DDX49, DDX5, DDX50, DDX51, DDX54, DDX55, DDX56, DECR1, DEDD, DEDD2, DEK, DENND1A, DENND6A,
DENND6A-DT, DENR, DERL1, DERL2, DESI1, DESI2, DEUP1, DFFA, DGAT2, DGAT2-DT, DGCR8, DGKA, DHDDS, DHODH, DHRS1, DHRS13, DHX15, DHX33, DHX38, DHX40, DHX57, DIABLO, DIAPH1, DICER1, DICER1-AS1,
DIMT1, DIP2A, DIS3L, DLAT, DLD, DLG4, DLGAP1-AS6, DLL4, DMAC2L, DMAP1, DMGDH, DMTF1, DMTF1-AS1, DMXL1, DNAAF19, DNAAF3, DNAAF4, DNAAF4-CCPG1, DNAH14, DNAJA2, DNAJA2-DT, DNAJA3, DNAJB11, DNAJB12, DNAJB5,
DNAJB5-DT, DNAJB6, DNAJC10, DNAJC11, DNAJC14, DNAJC16, DNAJC17, DNAJC19, DNAJC2, DNAJC24, DNAJC27, DNAJC28, DNAJC30, DNAJC5, DNAJC8, DNAJC9-AS1, DNLZ, DNM1L, DNM2, DNMT3A, DNTTIP1, DOHH, DOP1A, DOT1L, DPAGT1,
DPEP1, DPH1, DPM3, DPP8, DPP9, DR1, DRAM1, DRC10, DRC3, DRC9, DSE, DSG2, DSN1, DSTN, DSTYK, DTD2, DTWD1, DTWD2, DTYMK, DUS1L, DUS2, DUS4L, DUSP10, DUSP11, DUSP19,
DUSP28, DUSP3, DUSP6, DUT, DXO, DYNC1H1, DYNC1I1, DYNC1I2, DYNC2H1, DYNC2I2, DYNC2LI1, DYNLT2, DYNLT3, DYRK3, DZANK1, E2F5, E2F6, E4F1, EAF2, EBAG9, EBF2, EBLN3P, ECE1, ECH1, ECT2,
EDC3, EDEM1, EDF1, EEA1, EEF1G, EEF2, EFCAB7, EFHB, EFHD2, EFL1, EFNA1, EFNA3, EFR3A, EFTUD2, EGR1, EHMT1, EHMT2, EI24, EID1, EIF1, EIF1AD, EIF1AX, EIF2A, EIF2B1, EIF2B2,
EIF2B3, EIF2B4, EIF2S1, EIF2S2, EIF3A, EIF3H, EIF3M, EIF4A1, EIF4A2, EIF4A3, EIF4E, EIF4EBP3, EIF4G2, EIF4H, EIF5A, EIF5A2, EIF5B, EIPR1, ELAC2, ELAVL1, ELF2, ELK1, ELL, ELL2, ELOA,
ELOC, ELOVL6, ELP1, ELP2, ELP3, ELP6, EMC2, EMC3, EMC4, EMC9, EME1, EML5, EML6, EMP3, EMSY, EMSY-DT, ENC1, ENDOG, ENDOV, ENKUR, ENO1, ENO1-AS1, ENOX2, ENPP3, ENSA,
ENSG00000064489, ENSG00000100101, ENSG00000105793, ENSG00000105889, ENSG00000111780, ENSG00000115239, ENSG00000120709, ENSG00000133961, ENSG00000139323, ENSG00000140650, ENSG00000141979, ENSG00000144785, ENSG00000148362, ENSG00000159239, ENSG00000163156, ENSG00000167774, ENSG00000168852, ENSG00000169093, ENSG00000170919, ENSG00000174840, ENSG00000180385, ENSG00000182814, ENSG00000184220, ENSG00000186448, ENSG00000188185,
ENSG00000196295, ENSG00000196605, ENSG00000196741, ENSG00000196826, ENSG00000197912, ENSG00000203321, ENSG00000203546, ENSG00000213160, ENSG00000213888, ENSG00000214439, ENSG00000215067, ENSG00000218672, ENSG00000223473, ENSG00000223478, ENSG00000223508, ENSG00000223734, ENSG00000223745, ENSG00000224032, ENSG00000224043, ENSG00000224157, ENSG00000224311, ENSG00000224897, ENSG00000225138, ENSG00000225511, ENSG00000225760,
ENSG00000225880, ENSG00000226419, ENSG00000226803, ENSG00000226933, ENSG00000227543, ENSG00000227775, ENSG00000227910, ENSG00000228015, ENSG00000228144, ENSG00000228274, ENSG00000228288, ENSG00000228293, ENSG00000228327, ENSG00000228532, ENSG00000228616, ENSG00000228782, ENSG00000229766, ENSG00000229927, ENSG00000230021, ENSG00000230124, ENSG00000230185, ENSG00000230216, ENSG00000230258, ENSG00000230310, ENSG00000230385,
ENSG00000230530, ENSG00000230641, ENSG00000230955, ENSG00000231154, ENSG00000232098, ENSG00000232104, ENSG00000233396, ENSG00000233509, ENSG00000233797, ENSG00000233806, ENSG00000234494, ENSG00000234509, ENSG00000234556, ENSG00000235010, ENSG00000235084, ENSG00000235189, ENSG00000235354, ENSG00000236008, ENSG00000236021, ENSG00000236269, ENSG00000236514, ENSG00000236617, ENSG00000237301, ENSG00000237436, ENSG00000237753,
ENSG00000237945, ENSG00000237947, ENSG00000237978, ENSG00000239523, ENSG00000239969, ENSG00000240050, ENSG00000240063, ENSG00000240790, ENSG00000240875, ENSG00000243024, ENSG00000244036, ENSG00000244879, ENSG00000245059, ENSG00000245958, ENSG00000246250, ENSG00000246263, ENSG00000246334, ENSG00000247199, ENSG00000248275, ENSG00000248668, ENSG00000248925, ENSG00000249262, ENSG00000249494, ENSG00000250159, ENSG00000250299,
ENSG00000250900, ENSG00000250938, ENSG00000251396, ENSG00000251445, ENSG00000251569, ENSG00000253133, ENSG00000253390, ENSG00000253552, ENSG00000253603, ENSG00000253695, ENSG00000253981, ENSG00000254483, ENSG00000254518, ENSG00000254678, ENSG00000254860, ENSG00000254929, ENSG00000255073, ENSG00000255104, ENSG00000255139, ENSG00000255234, ENSG00000255254, ENSG00000255292, ENSG00000255339, ENSG00000255508, ENSG00000255568,
ENSG00000255663, ENSG00000255835, ENSG00000255992, ENSG00000256100, ENSG00000256206, ENSG00000256407, ENSG00000256566, ENSG00000256591, ENSG00000256646, ENSG00000256825, ENSG00000256861, ENSG00000256950, ENSG00000257135, ENSG00000257155, ENSG00000257303, ENSG00000257800, ENSG00000258017, ENSG00000258101, ENSG00000258325, ENSG00000258457, ENSG00000258592, ENSG00000258653, ENSG00000258677, ENSG00000258790, ENSG00000258881,
ENSG00000258957, ENSG00000259132, ENSG00000259349, ENSG00000259424, ENSG00000259467, ENSG00000259687, ENSG00000259943, ENSG00000260000, ENSG00000260018, ENSG00000260031, ENSG00000260233, ENSG00000260404, ENSG00000260475, ENSG00000260493, ENSG00000260519, ENSG00000260669, ENSG00000260735, ENSG00000260778, ENSG00000260806, ENSG00000260927, ENSG00000261002, ENSG00000261029, ENSG00000261423, ENSG00000261459, ENSG00000261514,
ENSG00000261575, ENSG00000261717, ENSG00000261832, ENSG00000261886, ENSG00000262099, ENSG00000262633, ENSG00000262651, ENSG00000263020, ENSG00000263212, ENSG00000263884, ENSG00000264772, ENSG00000264920, ENSG00000265257, ENSG00000266904, ENSG00000267002, ENSG00000267036, ENSG00000267110, ENSG00000267140, ENSG00000267173, ENSG00000267188, ENSG00000267228, ENSG00000267261, ENSG00000267340, ENSG00000267676, ENSG00000267737,
ENSG00000267751, ENSG00000267905, ENSG00000268061, ENSG00000268107, ENSG00000268133, ENSG00000268163, ENSG00000268266, ENSG00000268400, ENSG00000268790, ENSG00000268870, ENSG00000269054, ENSG00000269307, ENSG00000269388, ENSG00000269476, ENSG00000269533, ENSG00000269590, ENSG00000269859, ENSG00000269921, ENSG00000269961, ENSG00000270024, ENSG00000270177, ENSG00000270316, ENSG00000270412, ENSG00000270673, ENSG00000270705,
ENSG00000270761, ENSG00000271040, ENSG00000271099, ENSG00000271616, ENSG00000271741, ENSG00000271853, ENSG00000271918, ENSG00000271991, ENSG00000272081, ENSG00000272104, ENSG00000272162, ENSG00000272192, ENSG00000272438, ENSG00000272525, ENSG00000272556, ENSG00000272645, ENSG00000272663, ENSG00000272693, ENSG00000272772, ENSG00000272822, ENSG00000272980, ENSG00000272994, ENSG00000273004, ENSG00000273015, ENSG00000273154,
ENSG00000273155, ENSG00000273184, ENSG00000273269, ENSG00000273299, ENSG00000273345, ENSG00000273432, ENSG00000273537, ENSG00000273654, ENSG00000274322, ENSG00000274430, ENSG00000274775, ENSG00000274798, ENSG00000275198, ENSG00000275294, ENSG00000275645, ENSG00000276302, ENSG00000276784, ENSG00000277142, ENSG00000277444, ENSG00000277460, ENSG00000277602, ENSG00000278013, ENSG00000279048, ENSG00000279259, ENSG00000279306,
ENSG00000279368, ENSG00000279539, ENSG00000279613, ENSG00000279691, ENSG00000279809, ENSG00000279901, ENSG00000279988, ENSG00000280277, ENSG00000280331, ENSG00000280426, ENSG00000280440, ENSG00000280671, ENSG00000280987, ENSG00000281348, ENSG00000282682, ENSG00000282836, ENSG00000282840, ENSG00000283142, ENSG00000283299, ENSG00000283411, ENSG00000283515, ENSG00000283549, ENSG00000283577, ENSG00000283635, ENTPD4,
ENY2, EOLA1, EOLA1-DT, EOLA2, EOLA2-DT, EP400P1, EPC2, EPCIP-AS1, EPM2A-DT, EPM2AIP1, EPRS1, EPS8L1, ERAL1, ERAP1, ERBB3, ERBIN, ERC1, ERCC1, ERCC5, ERCC6L, ERCC6L2, ERCC6L2-AS1, ERCC8, ERF, ERG28,
ERI1, ERI2, ERLEC1, ERMARD, ERMP1, ERP29, ERP44, ERVK3-1, ESCO1, ESCO2, ESF1, ESPL1, ESPN, ESR2, ESS2, ESYT1, ESYT2, ETNK1, ETNK1-DT, ETS2, ETV3, ETV4, EVI5L, EWSAT1, EWSR1,
EXD1, EXD2, EXO1, EXOC2, EXOC4, EXOC6B, EXOSC3, EXOSC4, EXOSC8, EYA3, EZR, F11-AS1, F12, FADS1, FADS2, FAF1, FAM114A2, FAM117A, FAM117B, FAM133B, FAM13A, FAM161A, FAM161B, FAM162A, FAM168A,
FAM174C, FAM184A, FAM185A, FAM187A, FAM193A, FAM199X, FAM20B, FAM216A, FAM217B, FAM218A, FAM222A, FAM222B, FAM227B, FAM228B, FAM234A, FAM241B, FAM76B, FAN1, FANCA, FANCB, FANCD2, FANCE, FANCI, FARP1, FARS2,
FASTKD1, FASTKD2, FASTKD3, FASTKD4, FAU, FBH1, FBL, FBXL16, FBXL17, FBXL19, FBXL19-AS1, FBXO15, FBXO22, FBXO30, FBXO31, FBXO33, FBXO34, FBXO34-AS1, FBXO36, FBXO38, FBXO4, FBXO42, FBXO45, FBXO6, FBXO8,
FBXO9, FBXW11, FCF1, FCHO1, FCHO2, FCSK, FDPS, FDX1, FDXR, FEM1A, FEM1B, FEN1, FER1L4, FERRY3, FGD6, FGF22, FGF9, FGFR1OP2, FGFR4, FGFRL1, FHIP1A, FHIP1A-DT, FHIP1B, FHL1P1, FIBP,
FICD, FIGNL1, FIS1, FIZ1, FKBP15, FKBP1A, FKBPL, FLAD1, FLNC-AS1, FMC1, FMC1-LUC7L2, FN3K, FNTB, FOSB, FOSL2, FOXA3, FOXJ3, FOXK1, FOXK2, FOXM1, FOXO3, FOXO4, FOXRED1, FPGT, FPGT-TNNI3K,
FRA10AC1, FRAT1, FRG1HP, FRMD5, FRMD8, FRS3, FRYL, FSCN1, FSD1, FSD1L, FSTL3, FTCDNL1, FTO, FTSJ1, FTSJ3, FUS, FUT4, FXYD5, FYCO1, FYTTD1, FZD1, FZR1, G3BP1, G3BP2, G6PC3,
GABARAP, GABPA, GABPB1, GABPB2, GAK, GALC, GALE, GALK2, GALM, GALNT2, GALNT5, GALNT7, GAN, GANC, GAR1, GAR1-DT, GAREM2, GARS1, GART, GAS2L1, GAS5, GATA1, GATA5, GATAD2A, GATB,
GATC, GBA1, GBF1, GCC2, GCDH, GDF15, GDPD5, GDPGP1, GEMIN6, GEMIN8, GET1, GFER, GFI1B, GFM2, GFPT1, GGA1, GGH, GGNBP2, GHDC, GID4, GID8, GIGYF2, GIHCG, GIN1, GINS1,
GINS3, GINS4, GIRGL, GLCCI1, GLG1, GLMN, GLOD4, GLRX, GLRX5, GLTC1, GLUD1, GLUD1P3, GLYCTK, GLYR1, GMCL1, GMEB1, GMFG, GMPPB, GMPR2, GNA13, GNA15-DT, GNAS, GNB1, GNB1-DT, GNB1L,
GNB2, GNE, GNG5, GNL1, GNL2, GNL3, GNPNAT1, GNS, GOLGA3, GOLGA5, GOLGA8A, GON4L, GORASP2, GOSR1, GOSR2, GOT1, GOT1-DT, GOT2, GPAM, GPANK1, GPAT4, GPATCH3, GPBP1L1, GPCPD1, GPHN,
GPI, GPKOW, GPN2, GPN3, GPR68, GPS1, GPS2, GPSM2, GPSM3, GPX1, GRHPR, GRINA, GRK6, GSE1, GSK3A, GSTCD, GSTO1, GSTZ1, GTF2A1, GTF2A1-AS1, GTF2B, GTF2E1, GTF2H1, GTF2H3, GTF2H4,
GTF2I, GTF2IP12, GTF2IRD1P1, GTPBP1, GTPBP2, GTPBP4, GTPBP6, GUCA1A, GUF1, GUK1, GULP1, GUSB, GUSBP1, GUSBP11, GXYLT1, GYPB, GZF1, H2AC10P, H2AC11, H2AC15, H2AC17, H2AC20, H2AX, H2AZ2, H2AZ2-DT,
H2BC10, H2BC11, H2BC15, H2BC17, H2BC21, H2BC6, H3-3B, H3C12, H4C1, H4C16, H4C8, H6PD, HACD2, HACE1, HACL2, HAGH, HAPSTR1, HARBI1, HAUS2, HAUS6, HAUS7, HAVCR2, HAX1, HBD, HBM,
HBP1, HBS1L, HCCS, HCCS-DT, HCFC1R1, HCG18, HCG25, HCG9, HDAC3, HDAC5, HDAC6, HDAC8, HDDC2, HDGF, HDGFL2, HDHD5, HDHD5-AS1, HDLBP, HELB, HELQ, HEMK1, HEMK2, HERC2P2, HES4, HEXIM1,
HGH1, HGS, HIBCH, HIF1A, HIF1A-AS3, HIKESHI, HILPDA, HILPDA-AS1, HINFP, HINT3, HIPK2, HIPK3, HIRA, HIRIP3, HIST1H3C, HMBOX1, HMBS, HMCES, HMG20A, HMG20B, HMGB1, HMGB3P22, HMGCL, HMGCR, HMGN2,
HMGXB3, HMOX2, HMX3, HNRNPA0, HNRNPA3, HNRNPAB, HNRNPC, HNRNPF, HNRNPH3, HNRNPL, HNRNPU, HNRNPUL1, HNRNPUL2, HNRNPUL2-BSCL2, HOMER1, HOOK2, HOXA10-AS, HOXB9, HP1BP3, HPN, HPS3, HPS4, HPS5, HRAS, HSBP1,
HSCB, HSD11B1L, HSD17B6, HSDL2, HSP90AB1, HSP90B1, HSPA13, HSPA14, HSPA4, HSPA5, HSPA5-DT, HSPD1, HSPE1, HSPE1-MOB4, HSPG2, HSPH1, HTD2, IARS1, IBA57, IBA57-DT, ICE1, ICE2, ID2, IDH1, IDH3B,
IDI1, IER2, IER3IP1, IER5, IFI16, IFNAR1, IFRD1, IFRD2, IFT140, IFT172, IFT20, IFT25, IFT38, IFT46, IFT52, IFT56, IFT70A, IFT70B, IFT74, IFTAP, IGF1R, IGF2BP3, IGHMBP2, IKBIP, IKBKB,
IKBKB-DT, IKZF4, IL12A-AS1, IL17RA, IL1R1, IL23A, IL5, IL5RA, ILF3, ILF3-DT, ILK, IMMT, IMP3, IMPA1, IMPACT, IMPDH2, ING1, ING2, ING2-DT, ING3, ING4, ING5, INHA, INIP, INO80B,
INO80B-WBP1, INO80C, INO80E, INTS10, INTS12, INTS13, INTS2, INTS9, INVS, IP6K1, IP6K2, IPO11, IPO5, IPO7, IQCB1, IQGAP2, IRAK4, IREB2, IRF1, IRF2BP1, IRF3, IRGQ, ISCA1, ISG15, ISG20,
ISG20L2, ISL2, ISLR2, ISOC2, IST1, ISY1, ISY1-RAB43, ISYNA1, ITFG2, ITFG2-AS1, ITGAE, ITGB3BP, ITGB6, ITK, ITPKA, IVNS1ABP, IWS1, IZUMO4, JAG2, JARID2, JARID2-AS1, JMJD6, JMY, JPT1, JPX,
JUNB, JUND, JUP, KANSL2, KANSL3, KAT14, KAT6B, KAT7, KAT8, KATNAL1, KBTBD2, KBTBD3, KBTBD4, KBTBD6, KBTBD6-DT, KBTBD7, KBTBD8, KCNC3, KCNC4-DT, KCNH2, KCNH4, KCNIP2, KCNK1, KCNQ2, KCTD15,
KCTD18, KCTD2, KCTD21-AS1, KCTD5, KDM2A, KDM3A, KDM4C, KDM4D, KDM5B, KDM5C, KDM6A, KDM7A, KDM8, KGD4, KHDC4, KHDRBS1, KHK, KHSRP, KIAA0040, KIAA0319L, KIAA0586, KIAA0753, KIAA1143, KIAA1328, KIAA1586,
KIAA1958, KICS2, KIF14, KIF15, KIF18A, KIF20B, KIF21A, KIF22, KIF2A, KIF2C, KIF3C, KIF4A, KIF9, KIFC1, KIFC2, KIRREL2, KLF11, KLF13, KLF16, KLF4, KLHDC1, KLHDC10, KLHDC3, KLHDC9, KLHL12,
KLHL17, KLHL18, KLHL28, KLHL32, KLHL36, KLK2, KLLN, KMT2B, KMT2D, KNL1, KPNA1, KPNA2, KPNA5, KPNB1, KPNB1-DT, KPTN, KRAS, KREMEN2, KRR1, KTI12, KXD1, L2HGDH, L3MBTL2, LAMB2, LAMP1,
LAMTOR2, LAMTOR3, LAMTOR5, LAMTOR5-AS1, LAP3, LAPTM4A, LARP1, LARP4, LARP4B, LARP4B-DT, LARP7, LARS1, LAS1L, LBHD1, LCLAT1, LCMT1, LCMT1-AS1, LCOR, LCORL, LDAH, LDB1, LEKR1, LEMD2, LEMD3, LENG8,
LENG8-AS1, LETMD1, LGI4, LHPP, LHX2, LHX6, LIAS, LIG1, LIMA1, LIN54, LINC00200, LINC00339, LINC00454, LINC00471, LINC00574, LINC00629, LINC00667, LINC00886, LINC01128, LINC01134, LINC01275, LINC01347, LINC01409, LINC01411, LINC01524,
LINC01559, LINC01635, LINC01730, LINC02125, LINC02268, LINC02288, LINC02331, LINC02361, LINC02709, LINC02772, LINC02901, LINC02981, LINC03009, LINC03011, LINC03065, LIPG, LIPT1, LIPT2, LIPT2-AS1, LMAN2, LMBR1, LMBRD1, LMF1, LMF2, LMLN
